# Nervous System Neoplasms

Organism: Homo sapiens
Source: Enrichr library DisGeNET
Set type: genes associated with a disease
Resource: https://www.disgenet.org

Genes (48):
- GNL3 (G protein nucleolar 3)
- NF2 (NF2, moesin-ezrin-radixin like (MERLIN) tumor suppressor)
- MDK (midkine)
- BIRC5 (baculoviral IAP repeat containing 5)
- VHL (von Hippel-Lindau tumor suppressor)
- NGFR (nerve growth factor receptor)
- CDKN2B (cyclin dependent kinase inhibitor 2B)
- MGMT (O-6-methylguanine-DNA methyltransferase)
- AKT1 (AKT serine/threonine kinase 1)
- VEGFA (vascular endothelial growth factor A)
- LIN28B (lin-28 RNA binding posttranscriptional regulator B)
- MSI1 (musashi RNA binding protein 1)
- TP53 (tumor protein p53)
- LMO1 (LIM domain only 1)
- RAB3A (RAB3A, member RAS oncogene family)
- PART1 (prostate androgen-regulated transcript 1)
- MYCN (MYCN proto-oncogene, bHLH transcription factor)
- TOP2A (DNA topoisomerase II alpha)
- TPM3 (tropomyosin 3)
- NGF (nerve growth factor)
- ERBB2 (erb-b2 receptor tyrosine kinase 2)
- NEURL1 (neuralized E3 ubiquitin protein ligase 1)
- L2HGDH (L-2-hydroxyglutarate dehydrogenase)
- NAV3 (neuron navigator 3)
- NEU1 (neuraminidase 1)
- RB1 (RB transcriptional corepressor 1)
- PHOX2B (paired like homeobox 2B)
- NES (nestin)
- ENC1 (ectodermal-neural cortex 1)
- ALK (ALK receptor tyrosine kinase)
- LATS1 (large tumor suppressor kinase 1)
- CHEK2 (checkpoint kinase 2)
- CALCA (calcitonin related polypeptide alpha)
- TERT (telomerase reverse transcriptase)
- REST (RE1 silencing transcription factor)
- MDM2 (MDM2 proto-oncogene)
- MYC (MYC proto-oncogene, bHLH transcription factor)
- CRH (corticotropin releasing hormone)
- CCL2 (C-C motif chemokine ligand 2)
- BCHE (butyrylcholinesterase)
- SOX10 (SRY-box transcription factor 10)
- NTRK1 (neurotrophic receptor tyrosine kinase 1)
- EPO (erythropoietin)
- TCHP (trichoplein keratin filament binding)
- BRAF (B-Raf proto-oncogene, serine/threonine kinase)
- CDKN2A (cyclin dependent kinase inhibitor 2A)
- HACE1 (HECT domain and ankyrin repeat containing E3 ubiquitin protein ligase 1)
- PTN (pleiotrophin)
